# cytokinin riboside 5'-monophosphate phosphoribohydrolase activity

Organism: Dictyostelium discoideum
Source: Gene Ontology annotations
Aspect: molecular function
Evidence codes: IBA biological aspect of ancestor; IDA direct assay

Catalysis of the reaction: N(6)-(dimethylallyl)adenosine 5'-phosphate + H2O = N(6)-dimethylallyladenine + D-ribose 5-phosphate.

Genes annotated directly (1):
- DDB_G0281309 (hypothetical protein): enables, IDA PMID:38978539; IBA

Identifier: GO:0102682
Synonyms: N6-(Delta2-isopentenyl)-adenosine 5'-monophosphate phosphoribohydrolase activity
Parent terms: is a hydrolase activity, hydrolyzing N-glycosyl compounds
